GO0046788 egress of virus within host cell
Homo sapiens, miEAA, miRWalk GO mature

microRNAs (43):
hsa-let-7b-5p hsa-let-7c-5p hsa-miR-100-5p hsa-miR-124-3p hsa-miR-1287-5p hsa-miR-130b-3p hsa-miR-148b-3p hsa-miR-148b-5p hsa-miR-17-5p hsa-miR-181b-5p hsa-miR-185-5p hsa-miR-18a-3p hsa-miR-18a-5p hsa-miR-20a-5p hsa-miR-221-3p hsa-miR-23b-3p hsa-miR-24-3p hsa-miR-26a-5p hsa-miR-26b-5p hsa-miR-296-3p hsa-miR-30b-5p hsa-miR-30c-5p hsa-miR-320a-3p hsa-miR-320b hsa-miR-324-3p
hsa-miR-328-3p hsa-miR-331-3p hsa-miR-33a-5p hsa-miR-34a-5p hsa-miR-375-3p hsa-miR-378a-3p hsa-miR-3928-3p hsa-miR-484 hsa-miR-615-3p hsa-miR-652-3p hsa-miR-744-5p hsa-miR-760 hsa-miR-769-3p hsa-miR-877-5p hsa-miR-92a-1-5p hsa-miR-93-5p hsa-miR-940 hsa-miR-99a-5p
